Organism: Homo sapiens
Source: Enrichr library Tissue Protein Expression from ProteomicsDB
Set type: proteins with high abundance in a cell line or tissue by mass spectrometry
Resource: https://www.proteomicsdb.org/

Genes (301):
ABCC13, ABCG5, ACRBP, ADAMTS3, AHI1, AKAP14, AKAP17A, ALG14, AMIGO2, ANKRD20A4P, ANKRD31, ANKRD36B, ARHGAP21, ARL6IP6, ARMCX4, ASF1A, ATF7IP, B3GALT6, B4GALT4, B4GALT7, BCORP1, BHLHE22, BIRC7, BMP1, BMP3,
BMPR1A, BNIP3, BTN3A3, C10orf90, C14orf93, C2CD2, C6orf62, C9orf163, CACNA1F, CALHM2, CAPS2, CARMIL2, CCDC122, CCDC146, CCDC18, CCDC190, CCDC83, CCN1, CCNT2, CDC42EP1, CDK10, CDK11B, CDKN2A, CEP135, CEP85L,
CERCAM, CFAP206, CHPF, CHPF2, CHST14, CHSY1, CKAP2, CLCNKB, CMTM3, CNIH3, CNTNAP1, CNTRL, COL4A6, COL5A2, COL6A5, CRLF2, CTDSP1, CTTNBP2, CYTL1, DAGLA, DDO, DIAPH3, DIPK2A, DISC1, DNAH2,
DNAH3, DNAH9, DNAJC15, DNAJC16, DNASE1L1, DSE, DTX3, EDIL3, EGR4, ELOA, EMC9, EMCN, EPHA3, EPHA5, EPHB6, EXTL3, FADS1, FAM170B, FAM174A, FAM193B, FAM32A, FAM3A, FANCG, FAP, FBXO15,
FER1L6-AS2, FGFR1, FHIP1A, FRRS1, FTHL17, FZD2, GABBR2, GALC, GALNT10, GDAP2, GET1, GFAP, GGT7, GHSR, GIGYF1, GJA1, GLMP, GLT1D1, GPC6, GPR107, GPR179, GPR180, GPS2, HDAC4, HLA-E,
HLA-F, HOXC13, HROB, HSPA6, IDUA, IFI27, IFI44, IFI6, IFIH1, IFNAR2, IFNGR2, IL33, INTS6L, IQCE, IQCH, IRF9, ITGA11, IVNS1ABP, JTB, KCNA1, KIF18A, KIF24, KIRREL1, KLHL15, KRCC1,
KRT26, LARP6, LEPROT, LHFPL2, LIAT1, LOX, LRP10, LRRC15, LRRC8E, LUZP1, MAP3K8, MAPK6, MCL1, MDC1, MEA1, MED16, MED26, MFSD1, MGAT5B, MICAL2, MINDY1, MIS12, MOBP, MORF4L2, MOSPD1,
MPHOSPH6, MRM3, MX2, MXRA8, MYO5B, NANOS1, NCBP3, NEK1, NICN1, NKX2-3, NLRP1, NOD2, NOMO2, NOTUM, NOXO1, NPC1L1, NRK, NYAP2, OCA2, OR14K1, ORAI1, ORMDL2, OSBPL5, P2RY4, PANX1,
PARP10, PCDHAC2, PDE11A, PDGFRA, PHF13, PLAU, PLEKHN1, PMF1, POFUT4, POP5, PPIG, PRMT8, PRSS23, PRX, PTTG3P, RAB5IF, RAD1, RASA2, RASL10A, RBM48, RBMXL2, RGPD8, RHBDD1, RPP38, SAMD1,
SAP30, SCAP, SCT, SELENON, SEMA4C, SERPINI1, SERTAD2, SLC25A37, SLC2A10, SLC35B3, SLC39A1, SLC47A2, SLC52A2, SMAGP, SMARCA1, SNX14, SP100, SPAM1, SPMIP8, SQLE, SRFBP1, SULT1C2, SV2A, SZT2, TASOR2,
TBC1D29P, TBCCD1, TCEAL9, TEX47, TGFB1, TGM7, TMEM120B, TMEM131, TMEM132A, TMEM140, TMEM151A, TMEM179B, TMEM50A, TMEM59, TMEM63B, TMPRSS11E, TMUB2, TNFRSF11A, TOR2A, TPX2, TRAM2, TRDN, TREX1, TSC22D3, TSPYL5,
TTC33, TTLL3, TXNDC15, VAV3, WNT10A, XKR3, XXYLT1, XYLT2, YY1, ZC3H11D, ZDHHC3, ZEB1, ZFAND2B, ZMYND19, ZNF148, ZNF165, ZNF222, ZNF404, ZNF554, ZNF581, ZNF608, ZNF710, ZNF750, ZNF777, ZNF831,
ZNF865

Gene set: SF-539 cell
